Factor: Jarid2 (jumonji and AT-rich interaction domain containing 2)
Species: Mus musculus
Database: ChIP-Atlas target genes
Method: ChIP-seq peaks within 1 kb of the transcription start site, averaged over public experiments; at most 1,000 genes are listed

Genes ranked by mean peak score (1000):
H2-T7, Sspn, Ikzf3, Plxnd1, 2810459M11Rik, H2-Q9, H2-Q7, Foxe3, Ca7, Nkx2-4, Map3k21, D430041D05Rik, Ptger3, Smim32, Nr5a1, Cgas, Gata5, Sowaha, Ptf1a, Trank1, Bhlhe23, Emilin3, Plxna4, Fstl4, Tafa2,
Prok2, Hoxd13, Gsg1l, Npr1, Tmem178, Nwd2, Grm6, Sidt1, Disc1, Rasd2, 1110032F04Rik, Zar1, Aldh1a2, Neurod2, Adra1d, Trp73, Cdk5r2, Prss12, Gpr88, Trim2, Bmp6, Avpr1a, Spon1, Rbfox3, Gm13889,
Crybg1, Obscn, Cxcl12, Begain, Lrrc38, Syt6, Bean1, Cyp1b1, Spag6, Adrb1, Pkp1, Fam43b, Bnc1, Sox18, Sel1l3, Kcnk9, Rprml, Tlcd4, Kcnk13, Mfsd2a, Chrm3, Rtn4rl1, Nfia, Tox2, Shisa9,
Htra1, Ghsr, Ffar4, Tal1, Coch, Nbl1, C2cd4d, Lhx2, Wnt7a, Shisa6, Maml3, Hs3st3a1, Slc24a4, Ptprt, Gnal, Slc6a20a, Kcnk12, Tbx21, Ak5, Col19a1, Cdh22, Efhd1, Lingo1, Snap91, Gsx2,
Tdrd6, Doc2b, Gbx1, C1ql2, Tmem163, Barx2, Tnxb, Foxd2, Cacna1c, Foxl1, Zbtb16, Slc35f3, Hoxd1, Crhr1, Atoh8, Nell1, Wnt5b, Sema5b, Dlk1, Pcdhac2, Ihh, Mafa, Tbc1d30, Igfbp5, Hoxa13,
St8sia6, Sfrp5, Rarres1, Fbn2, Pitpnm3, Caln1, Maf, Alkal2, Efcc1, Frzb, Prkg2, Sgpp2, Alx3, Wnt6, Gm10710, Lox, Adamtsl3, Eya2, Hoxd9, Znrf4, Oxtr, Sez6l, Ptpru, Klf14, Sdk2,
Oprd1, Pdzrn4, Kcnj4, Rasgrf1, Cd83, Grm4, H2-Q10, Gpr176, Slc35d3, Slc1a2, Dchs2, Foxi3, Bhlha9, Dnaja4, Alx4, Ascl1, Atp8b1, Kl, Ankrd34b, Shisal1, Hs6st3, Ptch1, Stk39, Jakmip3, Grem1,
Asmt, Hs3st2, Syt12, Bmp3, Pkdcc, Nptxr, Tafa5, Npy, Pcsk5, Svep1, Pparg, Fhdc1, Fibcd1, Fgfr3, Plxnc1, Nptx1, Kcna1, Kcng2, Gpr25, Trhde, Lmo2, Homer2, Shisa3, Ndnf, Rbm46,
Rgs7bp, Kcnk2, Lrrfip1, Fli1, Rnf150, Fgf8, Ankrd63, Lingo2, Slco3a1, Wnt2b, Esrrg, Lypd6b, Rax, Slc44a5, Fgf12, Tbr1, Dmrt2, Ptx3, Kcna3, Kcnd3, Hoxd3, Fgf5, Ltbp2, Sgcz, Scn4b,
Adamts2, Irf2, Irf5, Nfix, Npas2, Pxdc1, Fbll1, Gm266, Csmd1, Tmem74b, Gad2, Rassf10, Lrrc7, Rassf5, Myrip, Dlx3, Prr35, Wnt4, Npr3, Igfbpl1, Flnc, Kdr, Slc9a2, Nhsl2, Kcna2,
Bhlhe22, Lrrc75b, Dipk1c, Bmp1, Ntn4, Esrrb, Cacnb4, Nos1ap, Grin2b, Tlx2, Fgf16, Ntng1, Elfn2, Aqp5, Shisa8, Mroh5, Ildr2, Galnt3, Gcgr, Col27a1, Rrs1, Ankrd33b, Kcna6, Hoxa4, Cnih3,
Astn2, Hdgfl3, Col12a1, Tacstd2, Cdx2, Slc8a3, Ret, Emilin2, Htra4, Dlgap2, Ajap1, Wnt9b, Ngef, Slc7a2, Ovol1, Foxd1, Rbm20, Gsc, Rhbdl3, Nrxn1, Bmp2, Smad6, Mdga2, Cxcr4, Gsc2,
Gabra5, Fam163a, Cabp7, Megf11, Hcn4, Plk5, Kctd8, Foxd4, Pou3f1, Ripply2, Sytl2, Cebpa, Cdc50b, Nsg1, Fzd2, H2-K1, Drd5, Dchs1, Creb5, Rnf228, Flt1, Dpysl4, Zic1, Cpne7, Syt2,
Wnk2, Col26a1, Rgs10, Twist2, Kcng3, Jph1, Tril, Foxq1, Sh3rf3, Wnt3a, Slc26a4, Tmem229a, Reln, Adcyap1r1, Pdzrn3, Epha5, Tll1, Tgfbr3, Rasef, Flt3, Vopp1, Sgk3, Fut4, Kbtbd13, Abhd15,
Abtb3, Adra2a, Or2i1, Pth1r, Foxc2, Twist1, Slc6a2, Ube2ql1, Zfp385b, Frem2, Dach1, Dpf3, Kbtbd11, Zfp804a, Anks1b, Nefl, Foxp1, Garem2, 3110082J24Rik, Olig1, Dgki, Zfhx4, Erbb4, Neurog1, Lrrc10b,
Ier5, Dock10, Foxe1, Neto1, Rasgef1a, Ppp1r3d, Dok6, Gfra4, Fam217b, Kcnf1, Fbn1, Osmr, Adcy8, Kcnc2, Adamts5, Cacna1i, Slit1, Hspa2, Gm3500, Runx1t1, Vwa2, Tmem132d, Slc60a1, Cbfa2t3, Zeb2,
Slc4a4, Msx3, Clmp, Chst1, Tfap2e, Fras1, Cdkn2c, Emx1, Vav3, Vash2, Zfp703, Hoxc8, Cacna1g, Stk32c, Slc30a3, Inafm2, BC034090, Npbwr1, Pde3b, Pak6, Grb10, Ssbp2, Slc2a13, Nkx2-9, Tpbgl,
Enpp1, Scn5a, Hmx3, Sox6, Fezf1, Cdh8, Colgalt2, Osbpl6, Kcnk6, Pou4f3, Plppr5, H60b, Nkd1, Egr4, Samd5, Ppm1l, Ikzf1, Ca10, Sfi1, Adgra2, Prrx1, Kctd12, Emx2, Dtx4, Onecut1,
Tbc1d1, Smoc2, Ltk, Tbx18, Prdm6, Nell2, Ptprm, Adamts18, Apba2, Fgf3, Hspa1b, Kcng1, Adra2b, Gfra2, Entrep2, Pde3a, Cacnb2, She, Ephb1, Ntrk1, Sypl2, Glis3, Ripor2, Col4a2, Col4a1,
Adam12, Rflnb, Galnt17, Wrap73, Cnr1, Paqr9, Zfp469, Piezo2, Hes5, Foxb1, Dlx5, Srd5a2, Amer2, Hand2, Slc39a8, Lratd2, Csf1, Peg12, Tnfsf11, Tmem132e, Nog, Sstr1, Vsx1, Snph, Ascl2,
Kif26b, Rasgrf2, Syndig1, Meioc, Slc6a17, Scube1, Lhfpl3, Gjb2, Runx3, Tbc1d4, Pou4f2, Sntb1, Slc22a21, Ptpn5, Igsf21, Fat4, Sobp, Sorcs3, Nrp1, Fam174b, Ppp1r1b, Cxcl14, Penk, H2-Q8, H2-Q6,
Clstn2, Atp10a, Tmem271rt, Trabd2b, Zfpm2, Fgfr2, Sertad4, Dtna, Chsy3, Sox9, Cdkn1c, Rnf217, Cldn23, Slc6a4, Lrrk1, Hr, Olig3, Gpr50, Kctd1, Grid1, Fzd1, Slc22a3, Fgf2, Tmem132b, Grm8,
Trpc3, Ppp1r3g, Ecel1, Htr7, C1ql1, Frmd4a, Abtb2, Glis1, Dmrt1, Pappa, Insyn1, Ebf4, St6gal2, Slc47a2, Mixl1, Man1c1, Nt5e, Kcnk4, Rbp4, Grin2c, Eya4, Sox30, Tcf24, Htra3, Kirrel3,
Vstm2b, Cdk14, Cadps2, Gnas, Klhdc8a, Nfatc1, Fem1al, Adamts8, Wscd1, Nalf1, Clic6, Fgf13, Arhgef26, Adora1, Sp8, Cdc20b, Adamts1, Rspo1, Rspo2, Crmp1, Adgrl3, Rtn4r, Cacna1h, Fam20c, Trio,
Pcgf5, Gm3411, Gdf10, Nes, Prickle1, Wt1, Slc24a3, Plcl1, Ntrk2, Tmem200a, Aebp1, Dsp, Rab20, Col15a1, Runx2, Tmcc3, Sstr4, Grm7, Htr5b, Pdgfra, Popdc3, Fignl2, Gdf6, Adamts17, Sgpp1,
C1ql3, Efna5, Eomes, Klhl29, Kcnq5, Nrg2, Hs3st4, Cdh4, Grin3a, Tent5c, Lrfn5, Lmo1, P3h2, Clcf1, Slc41a2, Hoxb6, Dusp26, Wnt11, Fat3, Gucy2e, Slc18a3, Adcy1, Mapt, T, Ripk4,
H2-L, H2-D1, Satb1, H2-T13, Fgf15, Shox2, Hspa1a, Tmem114, Irx1, Synm, Metrnl, Tpm1, Chst2, Cbln2, Gabbr2, Serpine2, Bmi1, Gcnt4, Tlx1, Rnf130, Galnt14, Pthlh, Adgrb2, Fjx1, Klrg2,
Gp1bb, Limch1, Prex2, Col14a1, Nos2, Acan, Cacna2d2, Grin2a, Pld5, Sox7, En2, Nlgn1, Insm2, Opcml, Parp8, Slc6a11, Ryr3, Itpripl2, Gxylt2, Nr2f2, Mcidas, Tmem150c, Sim1, Cacna2d3, Ralyl,
Rgs6, Zbtb7c, Gad1, Foxf2, Arg2, Alx1, Arhgap31, Sim2, Acot5, Erfl, Hspa1l, H2-Q2, Corin, Lhx6, Negr1, Klhl40, Prr16, Kcnc4, Insm1, Tmod1, Hopx, Crhr2, Zbtb42, Msx2, Ppp3cc,
Pknox2, Nat8l, Vax1, Galnt16, Mnx1, Pde8a, Cdh13, B3gat2, Ly6h, Kif1a, Gdnf, Igfbp4, Fbxl3, Dlx6, Dll4, Slc16a12, Bcan, Lats2, Smim43, Prr18, Npnt, Nol4, Ppm1e, Fam131b, Slc25a21,
Crabp1, Fam181b, Elfn1, Mmp15, Gas1, Ppp1r14c, Cyp26a1, Neurog2, Otop1, B3gat1, Bicc1, Tmem178b, Pde10a, Chrna4, Tiam2, H2-Q1, Lhfp, Dmrta1, Plbd1, Lmx1a, Kcnq4, Ror1, Agap2, Zmiz1, Slc22a15,
Cables1, Grp, Oxct2b, Sez6, Epb41l3, Lfng, Scube2, Gpr27, Podxl, Shtn1, Chrdl2, Prkg1, Mdga1, En1, Vgll2, Cdh11, Celsr2, Vwc2, Lin7a, Lrat, Unc5c, Irx6, Trim62, Fmnl1, Card10,
Sox10, Neurl1b, Nefh, Ap1b1, Trim47, Slc25a48, Ovol2, Prdm16, Inhbb, Vstm4, Cygb, Jun, Gpc6, Syn2, Gpc5, Phlda2, Lypd1, Kcnq2, Igf2, Ebf1, Hoxa11, Dll1, Serinc2, Rims4, Hpse,
Cpne2, Pard3b, Rai1, Galr1, Megf6, Dscaml1, Ank1, Moxd1, Cd14, St8sia2, Nr2e1, Trim67, Hs3st6, Tmem121b, Sncaip, Ntrk3, Barhl2, Adamts3, Cited4, Ocln, Fam78b, Egr2, Myo5b, Lpar3, Grhl2,
Prkch, Rgs9bp, Bmper, Cracdl, Chrd, Pabpc1l2b, Adgrg6, Fzd9, Thpo, Camk2b, Raet1e, Raet1a, Slit3, Syt10, Pfdn4, Sowahd, Foxl2, Tfap2b, Sack1f, Man1a, Rasl10a, Grid2, Six2, Nxph1, Csmd2,
Chst8, Cnnm1, Lonrf3, Hivep2, Cyp24a1, Arpp21, Cited1, Plpp4, Egflam, Ctif, Kcnma1, Rhobtb1, A930033H14Rik, Uggt2, Pax6, Adcy5, Gpr150, Sema6d, Tfap2d, Kcnb2, Fam184a, Adamts19, Robo3, Itpr2, Pax1,
Pabpc1l2a, Pcdh1, Hoxc11, Prss23, Hrh1, Pitx3, Pde8b, Obi1, Dscam, Frrs1l, Cacng4, Antxr2, Trib2, Oaf, Nptx2, Dusp2, Tmem200b, Nr2f1, Sowahb, Susd5, Gabra2, Mal, Mlxipl, Zhx2, Cys1,
Pbx3, Lrrc26, Acvr1c, Sphk1, Nkx1-1, Iffo2, Rgmb, Mtcl2, Prrx2, Slc10a4, Zfp467, Rbm24, Hoxd11, Sorcs2, Gm3667, Smad9, Pgcka1, Dbndd2, Crtc3, Dock8, Ddx43, Faxc, Dact1, Bcl2, Ppm1h,
Papss2, Gab2, Fam78a, Asic2, Parp12, Kcnd2, Col13a1, Coro2a, Isl2, Podn, Rap1gap2, Phf24, Mfhas1, Onecut3, Adra2c, Pogk, Foxb2, Tifa, Prkce, Ubash3b, Mast4, Ptpro, Tmtc1, Stac2, Egr3,
Tent5a, Nppc, Hecw2, Gabrb1, Spata18, Ppp2r2c, Rftn1, Tox3, Nefm, Dlk2, Rab31, Irx3, Ephx4, Arsb, Bdnf, Cpeb1, Vwa5b2, Gnai1, Prph, Lhx9, Gm10406, Aff3, Gadd45g, Slc22a23, Lgi3
